Gene list: INA6
Species: Homo sapiens
Database: Harmonizome dataset CCLE Cell Line Gene CNV Profiles
Set type: cell line
Association: gene-cell line associations by copy number variation of gene across cell lines
Measurement: copy number variation by microarray

High copy number (21):
- RTL4 (retrotransposon Gag like 4)
- GLIS1 (GLIS family zinc finger 1)
- ST18 (ST18 C2H2C-type zinc finger transcription factor)
- HERC1 (HECT and RLD domain containing E3 ubiquitin protein ligase family member 1)
- PARP12 (poly(ADP-ribose) polymerase family member 12)
- BLTP3B (bridge-like lipid transfer protein family member 3B)
- MUC4 (mucin 4, cell surface associated)
- ATP11A (ATPase phospholipid transporting 11A)
- RASA3 (RAS p21 protein activator 3)
- MSI2 (musashi RNA binding protein 2)
- KLF8 (KLF transcription factor 8)
- MUC20 (mucin 20, cell surface associated)
- MIR4435-2HG (MIR4435-2 host gene)
- KLF16 (KLF transcription factor 16)
- ATP8B3 (ATPase phospholipid transporting 8B3)
- MIR1909 (microRNA 1909)
- REXO1 (RNA exonuclease 1 homolog)
- LOC100288123 (uncharacterized LOC100288123)
- ONECUT3 (one cut homeobox 3)
- RHD (Rh blood group D antigen)
- FAM106C (family with sequence similarity 106 member C)

Low copy number (250):
CYP2C19 BAZ1A A2M BORCS5 SIPA1L1 ADGRL3 ZEB2-AS1 ZEB2 MID2 CNTN1 LOC646762 FRMPD2B TRIM77 TEX41 SEMA3D FAR2 ERGIC2 MCF2L2 SLC16A8 BAIAP2L2 CACNA1C-IT3 CACNA1C-AS4 DCP1B LINC00940 PICK1
LOC100507424 RHNO1 CACNA1C-AS1 TULP3 LOC283440 ITFG2 NRIP2 FKBP4 GALNTL5 CAPZA3 PLCZ1 OVCH1 COL18A1 SESTD1 ZNF815P FOXM1 SLCO1C1 UBE2Q2P2 FAM90A1 ZNF705A FAM86FP PLEKHA5 FAM66C SPSB2 IFFO1
GAPDH MRPL51 NCAPD2 C12orf57 SCARNA10 ATN1 VAMP1 TAPBPL MIR141 PTPN6 MIR200C CD27 CD27-AS1 DSTNP2 RPL13P5 ENO2 PHB2 SCARNA12 EMG1 HIVEP3 MIR3649 LRTM2 FBXL14 PTHLH INTS13
SLCO1B7 ING4 DERA ACRBP TPI1 LAG3 PTMS LPAR5 CHD4 NOP2 SCARNA11 PIANP NANOG NANOGNB CLSTN3 CD163 C1RL C1RL-AS1 RBP5 C1R LPCAT3 C1S DPPA3 GDF3 APOBEC1
TNFRSF1A PLEKHG6 LRRC23 SCNN1A MLF2 C3AR1 FOXJ2 ADIPOR2 POU5F1P3 CLEC4A LINC00942 NECAP1 PEX5 ACSM4 MIR3974 FGFR1OP2 ERP27 DAAM2 CD4 SMCO3 WBP11 H4C16 H2AJ SKP1P2 CLEC4C
ETFRF1 PIK3C2G AEBP2 MIR4302 RASSF8-AS1 SSPN BHLHE41 CCDC91 RAD52 ZNF384 STRAP GNB3 GPR162 P3H3 EPS8 GOLT1B SLCO1B3 REP15 MRPS35 MANSC4 CD163L1 CDCA3 USP5 ADAMTS18 ART4
TM7SF3 MED21 ARHGDIB C12orf71 CLEC6A C12orf60 BMAL2 IRAG2 LINC02909 SPX LDHB RECQL COPS7A LTBR CD9 ETNK1 C2CD5 KCNA5 PDE6H MGP AICDA MFAP5 CLEC4E CLEC4D KCNA1
TIGAR GUCY2C LMO3 PARP11 PRMT8 MGST1 KDM5A DNAI7 RASSF8 LINC00477 LOC100506393 CMAS PYROXD1 KLHL42 RERG TMTC1 SLC2A3 IAPP STK38L FGF23 RAD51AP1 FERRY3 NDUFA9 KCNA6 GALNT8
DYRK4 FGF6 PLBD1 ATF7IP LINC00937 RIMKLB CCDC77 KCNJ8 SLC6A13 M6PR PHC1 A2M-AS1 MIR920 SLCO1A2 AKAP3 PDE3A ABCC9 PTPRO LINC00612 NTF3 GYS2 FAM30A A2ML1 WNT5B LOC100506314
LINC01559 CRACR2A TENT5C TEAD4 NOTCH1 KLRG1 TSPAN9 PPFIBP1 ITPR2 MIR614 GPRC5D ANO2 VWF EMP1 OR5E1P LOC283299 DDX47 RPL13AP20 RERGL MIR613 LOC574538 CACNA2D4 KRAS CDKN1B LUZP2
